# NONHSAG053786

Organism: Homo sapiens
Source: miEAA, NPInter mature

microRNAs (14):
- hsa-miR-342-3p
- hsa-miR-296-3p
- hsa-miR-138-2-3p
- hsa-miR-199a-5p
- hsa-miR-3064-3p
- hsa-miR-149-3p
- hsa-miR-129-5p
- hsa-miR-199b-5p
- hsa-miR-129-2-3p
- hsa-miR-27b-3p
- hsa-miR-6504-3p
- hsa-miR-331-3p
- hsa-miR-532-3p
- hsa-miR-3529-5p
